Organism: Homo sapiens
Source: Human Phenotype Ontology gene annotations
Further genes annotated only to more specific terms: 748

Genes with this phenotype in their diseases (70):
- AGO2 (argonaute RISC catalytic component 2): Lessel-Kreienkamp syndrome (OMIM:619149, 5/19)
- AHI1 (Abelson helper integration site 1): Isolated Joubert syndrome (ORPHA:475, very frequent); Joubert syndrome with ocular anomaly (ORPHA:220493, very frequent)
- ARL13B (ARF like GTPase 13B): Isolated Joubert syndrome (ORPHA:475, very frequent)
- ARL3 (ARF like GTPase 3): Isolated Joubert syndrome (ORPHA:475, very frequent)
- ARMC9 (armadillo repeat containing 9): Isolated Joubert syndrome (ORPHA:475, very frequent)
- B9D1 (B9 domain containing 1): Isolated Joubert syndrome (ORPHA:475, very frequent)
- B9D2 (B9 domain containing 2): Isolated Joubert syndrome (ORPHA:475, very frequent)
- CASR (calcium sensing receptor): Autosomal dominant hypocalcemia (ORPHA:428, frequent)
- CBY1 (chibby 1, beta catenin antagonist): Isolated Joubert syndrome (ORPHA:475, very frequent)
- CC2D2A (coiled-coil and C2 domain containing 2A): Joubert syndrome with hepatic defect (ORPHA:1454, very frequent)
- CDKL5 (cyclin dependent kinase like 5): Atypical Rett syndrome (ORPHA:3095, very frequent)
- CDON (cell adhesion associated, oncogene regulated): Semilobar holoprosencephaly (ORPHA:220386, frequent); Midline interhemispheric variant of holoprosencephaly (ORPHA:93926, frequent); Lobar holoprosencephaly (ORPHA:93924, occasional); 1 more
- CEP104 (centrosomal protein 104): Isolated Joubert syndrome (ORPHA:475, very frequent)
- CEP120 (centrosomal protein 120): Isolated Joubert syndrome (ORPHA:475, very frequent); Joubert syndrome with ocular anomaly (ORPHA:220493, very frequent)
- CEP41 (centrosomal protein 41): Isolated Joubert syndrome (ORPHA:475, very frequent); Joubert syndrome with ocular anomaly (ORPHA:220493, very frequent)
- CPLANE1 (ciliogenesis and planar polarity effector complex subunit 1): Isolated Joubert syndrome (ORPHA:475, very frequent)
- CRIPTO (cripto, EGF-CFC family member): Semilobar holoprosencephaly (ORPHA:220386, frequent); Midline interhemispheric variant of holoprosencephaly (ORPHA:93926, frequent); Lobar holoprosencephaly (ORPHA:93924, occasional); 1 more
- CSPP1 (centrosome and spindle pole associated protein 1): Isolated Joubert syndrome (ORPHA:475, very frequent)
- DISP1 (dispatched RND transporter family member 1): Semilobar holoprosencephaly (ORPHA:220386, frequent); Midline interhemispheric variant of holoprosencephaly (ORPHA:93926, frequent); Lobar holoprosencephaly (ORPHA:93924, occasional); 1 more
- DLL1 (delta like canonical Notch ligand 1): Semilobar holoprosencephaly (ORPHA:220386, frequent); Midline interhemispheric variant of holoprosencephaly (ORPHA:93926, frequent); Lobar holoprosencephaly (ORPHA:93924, occasional); 1 more
- FGF8 (fibroblast growth factor 8): Semilobar holoprosencephaly (ORPHA:220386, frequent); Midline interhemispheric variant of holoprosencephaly (ORPHA:93926, frequent); Lobar holoprosencephaly (ORPHA:93924, occasional); 1 more
- FGFR1 (fibroblast growth factor receptor 1): Semilobar holoprosencephaly (ORPHA:220386, frequent); Lobar holoprosencephaly (ORPHA:93924, occasional)
- FOXH1 (forkhead box H1): Semilobar holoprosencephaly (ORPHA:220386, frequent); Midline interhemispheric variant of holoprosencephaly (ORPHA:93926, frequent); Lobar holoprosencephaly (ORPHA:93924, occasional); 1 more
- GABBR2 (gamma-aminobutyric acid type B receptor subunit 2): Atypical Rett syndrome (ORPHA:3095, very frequent)
- GAS1 (growth arrest specific 1): Semilobar holoprosencephaly (ORPHA:220386, frequent); Midline interhemispheric variant of holoprosencephaly (ORPHA:93926, frequent); Lobar holoprosencephaly (ORPHA:93924, occasional); 1 more
- GBA1 (glucosylceramidase beta 1): Gaucher disease type 2 (ORPHA:77260, very frequent)
- GLI2 (GLI family zinc finger 2): Semilobar holoprosencephaly (ORPHA:220386, frequent); Midline interhemispheric variant of holoprosencephaly (ORPHA:93926, frequent); Lobar holoprosencephaly (ORPHA:93924, occasional); 1 more
- GNA11 (G protein subunit alpha 11): Autosomal dominant hypocalcemia (ORPHA:428, frequent)
- HYLS1 (HYLS1 centriolar and ciliogenesis associated): Isolated Joubert syndrome (ORPHA:475, very frequent)
- IARS2 (isoleucyl-tRNA synthetase 2, mitochondrial): Leigh syndrome (ORPHA:506, occasional)
- IFT74 (intraflagellar transport 74): Isolated Joubert syndrome (ORPHA:475, very frequent)
- INPP5E (inositol polyphosphate-5-phosphatase E): Isolated Joubert syndrome (ORPHA:475, very frequent); Joubert syndrome with hepatic defect (ORPHA:1454, very frequent); Joubert syndrome with ocular anomaly (ORPHA:220493, very frequent)
- IRF6 (interferon regulatory factor 6): Cleft lip and alveolus (ORPHA:141291, frequent)
- KATNIP (katanin interacting protein): Isolated Joubert syndrome (ORPHA:475, very frequent)
- KIAA0586 (KIAA0586): Isolated Joubert syndrome (ORPHA:475, very frequent)
- KIAA0753 (KIAA0753): Isolated Joubert syndrome (ORPHA:475, very frequent)
- MECP2 (methyl-CpG binding protein 2): Atypical Rett syndrome (ORPHA:3095, very frequent); Rett syndrome (ORPHA:778, very frequent)
- MKS1 (MKS transition zone complex subunit 1): Isolated Joubert syndrome (ORPHA:475, very frequent); Joubert syndrome with ocular anomaly (ORPHA:220493, very frequent)
- MSX1 (msh homeobox 1): Cleft lip and alveolus (ORPHA:141291, frequent)
- NALCN (sodium leak channel, non-selective): Congenital limbs-face contractures-hypotonia-developmental delay syndrome (ORPHA:562528, frequent)
- NECTIN1 (nectin cell adhesion molecule 1): Cleft lip and alveolus (ORPHA:141291, frequent)
- NODAL (nodal growth differentiation factor): Semilobar holoprosencephaly (ORPHA:220386, frequent); Midline interhemispheric variant of holoprosencephaly (ORPHA:93926, frequent); Lobar holoprosencephaly (ORPHA:93924, occasional); 1 more
- NPHP1 (nephrocystin 1): Joubert syndrome with renal defect (ORPHA:220497, very frequent)
- NTNG1 (netrin G1): Atypical Rett syndrome (ORPHA:3095, very frequent)
- OFD1 (OFD1 centriole and centriolar satellite protein): Isolated Joubert syndrome (ORPHA:475, very frequent)
- PDE6D (phosphodiesterase 6D): Isolated Joubert syndrome (ORPHA:475, very frequent)
- PIBF1 (progesterone immunomodulatory binding factor 1): Isolated Joubert syndrome (ORPHA:475, very frequent)
- PLCH1 (phospholipase C eta 1): Alobar holoprosencephaly (ORPHA:93925, frequent)
- PTCH1 (patched 1): Semilobar holoprosencephaly (ORPHA:220386, frequent); Midline interhemispheric variant of holoprosencephaly (ORPHA:93926, frequent); Lobar holoprosencephaly (ORPHA:93924, occasional); 1 more
- RANBP2 (RAN binding protein 2): Familial acute necrotizing encephalopathy (ORPHA:88619, frequent)
- RPGRIP1L (RPGRIP1 like): Joubert syndrome with renal defect (ORPHA:220497, very frequent); Joubert syndrome with hepatic defect (ORPHA:1454, very frequent)
- SHH (sonic hedgehog signaling molecule): Semilobar holoprosencephaly (ORPHA:220386, frequent); Midline interhemispheric variant of holoprosencephaly (ORPHA:93926, frequent); Lobar holoprosencephaly (ORPHA:93924, occasional); 1 more
- SIX3 (SIX homeobox 3): Semilobar holoprosencephaly (ORPHA:220386, frequent); Midline interhemispheric variant of holoprosencephaly (ORPHA:93926, frequent); Lobar holoprosencephaly (ORPHA:93924, occasional); 1 more
- SMC1A (structural maintenance of chromosomes 1A): Semilobar holoprosencephaly (ORPHA:220386, frequent); Atypical Rett syndrome (ORPHA:3095, very frequent)
- STAG2 (STAG2 cohesin complex component): Semilobar holoprosencephaly (ORPHA:220386, frequent); Alobar holoprosencephaly (ORPHA:93925, frequent)
- STIL (STIL centriolar assembly protein): Semilobar holoprosencephaly (ORPHA:220386, frequent); Midline interhemispheric variant of holoprosencephaly (ORPHA:93926, frequent); Lobar holoprosencephaly (ORPHA:93924, occasional); 1 more
- SUFU (SUFU negative regulator of hedgehog signaling): Isolated Joubert syndrome (ORPHA:475, very frequent)
- TCF4 (transcription factor 4): Pitt-Hopkins syndrome (ORPHA:2896, frequent)
- TCTN1 (tectonic family member 1): Isolated Joubert syndrome (ORPHA:475, very frequent)
- TCTN2 (tectonic family member 2): Isolated Joubert syndrome (ORPHA:475, very frequent)
- TCTN3 (tectonic family member 3): Isolated Joubert syndrome (ORPHA:475, very frequent)
- TGIF1 (TGFB induced factor homeobox 1): Semilobar holoprosencephaly (ORPHA:220386, frequent); Midline interhemispheric variant of holoprosencephaly (ORPHA:93926, frequent); Lobar holoprosencephaly (ORPHA:93924, occasional); 1 more
- TMEM218 (transmembrane protein 218): Isolated Joubert syndrome (ORPHA:475, very frequent)
- TMEM237 (transmembrane protein 237): Isolated Joubert syndrome (ORPHA:475, very frequent); Joubert syndrome with renal defect (ORPHA:220497, very frequent)
- TMEM67 (transmembrane protein 67): Isolated Joubert syndrome (ORPHA:475, very frequent); Joubert syndrome with hepatic defect (ORPHA:1454, very frequent)
- TOGARAM1 (TOG array regulator of axonemal microtubules 1): Isolated Joubert syndrome (ORPHA:475, very frequent)
- TP63 (tumor protein p63): Cleft lip and alveolus (ORPHA:141291, frequent)
- TSPYL1 (TSPY like 1): Sudden infant death-dysgenesis of the testes syndrome (ORPHA:168593, very frequent); sudden infant death-dysgenesis of the testes syndrome (OMIM:608800)
- WAC (WW domain containing adaptor with coiled-coil): Facial dysmorphism-developmental delay-behavioral abnormalities syndrome due to WAC point mutation (ORPHA:466950, occasional)
- ZIC2 (Zic family zinc finger 2): Semilobar holoprosencephaly (ORPHA:220386, frequent); Midline interhemispheric variant of holoprosencephaly (ORPHA:93926, frequent); Lobar holoprosencephaly (ORPHA:93924, occasional); 1 more

Phenotype: Abnormal pattern of respiration
An anomaly of the rhythm or depth of breathing.
Identifier: HP:0002793
Synonyms: Abnormal respiratory patterns; Unusual breathing patterns
Parent terms: is a Abnormal respiratory system physiology
Child terms with annotated genes: Dyspnea (529); Apnea (258); Tachypnea (94); Hypoventilation (60); Hyperventilation (41); Irregular respiration (1); Cheyne-Stokes respiration (2); Paradoxical respiration (1); Hypopnea (4); Bradypnea (1); Breath-holding spell (4)
